Organism: Homo sapiens
Source: Enrichr library Rummagene signatures
Set type: gene sets mined from supplementary tables of open-access papers
Resource: https://rummagene.com/

Labelled up (608):
ABCC4, ABCC8, ABHD2, ACADL, ACAP2, ACOX2, ACSL3, ACVR2B, ADAMTS1, ADAMTSL3, ADARB1, ADCY1, ADD2, ADGRL1, ADGRL2, ADH1A, ADH1B, ADH1C, ADI1, ADNP, ADPRM, ADRA2A, AEBP2, AFF3, AFF4,
AK8, AKAP12, AKR1C1, AKR1C2, AKR1C3, AKR1C4, AKT2, ALDH1A1, ALDH1A3, ALDH5A1, ALOX5, ANGPT2, ANKH, ANKRD17, ANKRD34B, ANXA1, AP2A2, APLN, AQP1, ARAP3, ARHGAP17, ARHGAP22, ARHGAP26, ARHGAP5, ARL3,
ARL4A, ARL6, ASPSCR1, ASRGL1, ATAD2, ATP2B4, ATXN3, AZGP1, BCAP29, BCAS1, BEND4, BEST2, BEX1, BEX2, BMP6, BMPR1A, BPNT2, BST2, C2, CADM1, CAPN5, CAPSL, CARTPT, CATSPER2, CCDC3,
CD33, CD68, CDK6, CDKN2D, CELF4, CERS1, CHERP, CLGN, CLK1, CNMD, CNTNAP3, CNTNAP3B, CNTNAP3C, COL12A1, CRTC1, CRYAB, CSGALNACT1, CSRP2, CTSC, CTSO, CUTC, CXCR4, CYP27B1, CYP2U1, DAPL1,
DBNDD2, DCBLD2, DCDC2, DDIT3, DDX46, DECR1, DGKA, DIPK2A, DIS3L2, DISC1, DLG2, DLX5, DNAH2, DNAH5, DNAI7, DNAL4, DOCK8, DPH3, DPH3P1, DPYSL4, DQX1, DRC10, DRD4, DYNC2H1, EBF1,
EBF3, EBPL, EEF1A1, EEF1A1P5, EFCAB12, EFCC1, ELF5, ELL2, ELMOD1, ELOVL4, ELOVL5, ELOVL7, ENDOD1, ENO2, ENTREP1, EPHA7, EPHB6, ERG, ERP29, ERRFI1, ETNK2, ETNPPL, EXTL2, FAM107A, FAM110B,
FAM151B, FAM216A, FAM3B, FAM3D, FAM90A1, FAM90A10, FAM90A12, FAM90A13, FAM90A14, FAM90A15, FAM90A16, FAM90A17, FAM90A18, FAM90A19, FAM90A20, FAM90A22, FAM90A23, FAM90A24, FAM90A26, FAM90A27P, FAM90A2P, FAM90A5, FAM90A7, FAM90A8, FAM90A9,
FAT1, FBXO15, FBXO38, FEV, FGFR2, FGFR3, FJX1, FKBP5, FLNB, FMNL2, FMR1NB, FOSB, FOXD4, FOXD4L1, FOXD4L3, FOXD4L4, FOXD4L5, FOXD4L6, FOXF2, FOXL2, FOXO1, FRA10AC1, FRMD3, FZD5, GALM,
GALNT16, GASK1A, GFM1, GGT1, GGT2P, GGT3P, GGTLC1, GGTLC2, GGTLC3, GLP2R, GLRX2, GNAI1, GNMT, GOLGB1, GPC6, GPSM2, GPT, GPX8, GRK3, GUCY1A1, H2AZ2, HELZ, HES2, HEY2, HGD,
HHAT, HIPK2, HLA-DMA, HMGCS2, HMX1, HNRNPA1, HNRNPA1L2, HNRNPA1L3, HNRNPU, HOOK3, HOXA10, HOXA9, HPGD, HPSE, HS2ST1, HTR3A, HTRA1, HTT, HYAL1, ID1, IFITM1, IFITM3, IFNL1, IFNL2, IFNL3,
IFTAP, IGF1R, IGFBP1, IGFBP3, IGFBP5, IGIP, IGSF5, IGSF9B, INPP4B, IPO5, IPO9, IRF2BP2, IRS2, JAM3, KALRN, KATNAL1, KATNAL2, KBTBD11, KCNH8, KCNJ12, KCNJ18, KCNMB4, KCNN2, KCTD12, KDELR3,
KHDC1, KHDC1L, KIF15, KIF1B, KIFAP3, KITLG, KLF15, KLF4, KLHL29, KLK1, KLK4, KMT2D, KRCC1, LAMA1, LAMC3, LAT2, LGI2, LHX1, LIFR, LIN7A, LMO2, LOX, LRIG1, LYAR, LYPD6,
LYPLAL1, LYRM4, LYRM9, LZTFL1, MAF, MAGEC2, MAGI2, MAGOH, MAK, MAN2A2, MAOA, MAP1B, MAP9, MBOAT2, MCCC2, MDH1B, MEST, MFSD6L, MICAL1, MIPEP, MKLN1, MOGAT1, MORN5, MPRIP, MRPL1,
MRPS5, MT-ND6, MTMR9, MTPN, MUC4, MXRA7, MYBL1, MYBPC1, MYH13, NAALAD2, NANOS1, NAP1L3, NAT1, NAT2, NAV2, NDRG1, NECTIN3, NEDD4L, NEFL, NEURL1, NEURL1B, NFYA, NMNAT2, NMU, NNMT,
NSD2, NUDT3, NUFIP2, NUS1, NXF2, NXF2B, ODR4, OLFM1, OLIG1, OPN4, ORM1, ORM2, OSBPL8, OTULIN, OTULINL, OVGP1, OXCT1, OXNAD1, PABPC5, PAM, PAQR5, PARG, PARVA, PASK, PAX1,
PCBP2, PCDH20, PCGF5, PCMT1, PCOLCE2, PCSK5, PEG10, PFKFB2, PGAM2, PGC, PHACTR4, PHC3, PHF19, PHGR1, PIERCE2, PIN4, PIP, PLCB1, PLEKHO1, PLOD2, PLPP1, PLPP4, PLXND1, PMEPA1, PMP22,
PNLIP, POLR2K, POPDC3, PPARG, PPIC, PPM1A, PPP1R13L, PPP1R14C, PPT1, PRAG1, PROC, PRR16, PRRG1, PRRT2, PRUNE2, PRXL2A, PSMC3IP, PTGER4, PTPN18, PTPN21, PTPRM, PURA, PURB, PXDN, PYGL,
QSER1, RAB27A, RAB31, RAB4A, RADIL, RADX, RAI2, RALGAPB, RAMAC, RAMACL, RAP1A, RASSF3, RBBP4, RBMS1, RBSN, REP15, RFPL1, RFPL2, RFPL3, RFPL4A, RFPL4AL1, RGCC, RHEBL1, RHOU, RMP64,
RNASET2, RND3, ROPN1L, RORA, RPA1, RPAIN, RPL17, RPL28, RPS6, RPS6KA3, RRAGD, RRM2, RSL24D1, RSPH1, RSPO4, RTKN2, RTL5, SAA1, SAA2, SACS, SAP25, SAP30, SAT1, SBNO1, SCGB2A1,
SCGB2A2, SCN4B, SEC14L1, SEC63, SELENOP, SFRP1, SFT2D1, SFXN3, SGCE, SGK1, SH3GLB1, SH3PXD2A, SHPRH, SIGLEC14, SIGLEC5, SIGLEC6, SKP2, SLC16A3, SLC25A13, SLC2A14, SLC2A3, SLC35F1, SLC38A4, SLC39A10, SLC45A3,
SMAGP, SMOC2, SMYD2, SNAI2, SNAP91, SNAPC5, SNX13, SNX29, SNX29P2, SP9, SPA17, SPOCK1, SPOCK2, SPRY2, SPTB, SRPX, SRRM3, SSR1, ST6GALNAC1, STEAP4, STK39, STRN, SUGCT, SYNE1, SYNE2,
SYT17, SYTL1, TASP1, TBC1D1, TBX15, TCEA3, TCL1B, TENM1, TEX2, THRB, THSD1, TIAM1, TIPARP, TKFC, TM4SF1, TMA7, TMA7B, TMEM100, TMEM131, TMEM163, TMEM237, TMEM243, TMEM42, TMEM44, TMEM79,
TMEM87A, TMPRSS2, TNPO1, TOP2A, TPD52, TPM2, TRIM43, TRIM43B, TRIM49, TRIM49B, TRIM49C, TRIM49D1, TRIM49D2, TRIM51, TRIM51G, TRIM64, TRIM64B, TRIM64C, TRIM7, TRIM77, TRIO, TRPC1, TRPM4, TRPM8, TSC2,
TTL, TUBA3C, TUBA3D, TUSC3, TXNDC16, TXNDC9, UCHL5, USP27X, VAV1, VEGFB, VGF, VILL, VIM, VPS13A, VPS36, VSIG10L, WDR11, WDR54, WWTR1, ZBTB16, ZFHX4, ZIC5, ZMIZ1, ZMYND10, ZNF148,
ZNF385B, ZNF516, ZNG1A, ZNG1B, ZNG1C, ZNG1E, ZNG1F, ZP1

Gene list: PMC8260656-41467 2021 24380 MOESM3 ESM.xlsx-UP Down-Genes Upregulated By K362AERG Versus EV Empty Vector
Study: PMC8260656
